Relations of Homo sapiens TYROBP in MSigDB transcription factor motif sets, through Pathway Commons

TYROBP has its expression controlled by ELF1; ETS2; IRF1; SPI1.